Transcription factor: Spi1 (Spi-1 proto-oncogene)
Organism: Mus musculus
Source: TFLink, small- and large-scale evidence (part 6 of 6)

Targets, continued:
Krtap20-2, Slc39a12, Gli2, Tmtc2, Gjd2, Marcks, Fam181b, Frk, Ublcp1, Wfdc6b, Aldh3a1, Lacc1, P2ry14, Gm12695, Dscaml1, Emd, Suclg1, Slc30a10, Rcn1, Hpx, Gnat2, Selenof, Eef1g, Cox7a2l, Ar,
Dmap1, Retsat, Ttc8, Grk1, Phtf2, Zfp382, Cracr2b, Stap1, Prr19, Sec14l4, Tcp11l2, Bet1l, Atp6v0b, Klhdc8a, Vtn, Oca2, Emc3, Fam171a1, Hoxd8, Amigo3, Ccl25, Havcr1, Cpsf7, Traj20, Gm5089,
Itgb2l, Sidt2, Or5h25, Supt7l, Cdcp2, Ppp1r3g, Gm10384, Gstk1, Tmem17, Btc, Pax4, Calcrl, Or5al5, Slc60a2a, Heatr9, Atp1a3, Pi15, Fbln5, Esrp1, Ap5m1, Btnl1, Tpm4, Gm20390, Gpr20, Lats2,
Phf24, Jmjd7, Irs3, Myo10, Entpd7, Cfap299, Marchf2, Or2ah1, Ensa, C8a, Arhgap5, Rabl6, Or10p22, Donson, Tmem186, Noc4l, Kctd19, Trim26, Ebf3, Ern1, Tns3, Gm20479, Colgalt1, Phex, Maskbp3,
Mid2, Rsu1, Or5bw2, Atp5mf, Snx33, Ninl, Ndufs7, Hint1, Ifna9, Zfyve26, Wdr5b, Gal, Nelfcd, Gbgt1, Tpd52l1, Gp1ba, Psma7, Klhl35, Lrfn1, Gatd3a, Ints5, Katnbl1, Bfar, Vmn1r58, Hectd4,
Lmbr1l, Pmm1, Ttll5, Stx4a, Pcdh19, Dnajc22, Ercc5, Izumo2, Anp32b, Zfp418, Commd1b, Baz2a, Cers2, Creld1, Uggt2, Or4f54, Tbc1d16, Rmi1, Zmym3, Rtbdn, Vmn2r15, Mrgpra1, Rnf13, Slc25a34, Or6k2,
Syce1l, Ugt1a6b, Rimbp2, Msln, Ppp1r3d, Nup93, Rph3al, Cd74, Hsbp1l1, Gmppa, Dctn4, Atp1a4, Hsd3b3, Magea4, Tomm7, Ncam2, Ccno, Nppc, H1f3, Rgsl1, Dennd11, Ccdc80, Med12l, Ier5l, Gm3336,
Skap2, Tbx19, Sp9, Ctss, Srpra, Bdkrb2, Hmox1, Ankrd33, Ift52, Sh3bgrl2, Sde2, Zfp503, Mc4r, 1700003H04Rik, 4931429L15Rik, Ly6f, Cep112, Tor1aip2, Cadm3, Pip, Prmt3, Zfp758, Krtap8-1, Or13f5, Sec22a,
Sec22b, Csnk1g1, Otop3, Orc5, Timm29, Rims4, Slc35f6, Cyp2c39, Bod1l, Kcnq2, Acot7, Zfp551, Hdac1, Stap2, Hbq1a, Bcl2l11, Myf5, Fbp1, Hdhd3, Or1f19, Gtf3c6, Asb1, Igfn1, Ankrd24, Tslp,
Stfa2l1, Il7r, Ccdc182, Nifk, Kri1, Tpp1, Prss8, Rab3d, Smad4, Fam216a, Ighv1-50, Dbr1, Tent5a, Il7, Ackr5, Ppp1r7, Bsg, Ak5, Polr2c, Or52n2b, Lmln, Ccnb2, Med1, Ppif, Oasl1,
Cirbp, Ncoa2, Tubd1, Crim1, Ttc16, Cep135, Nsmf, Rad52, Vmn1r46, Enpep, C1qtnf2, Apbb3, Bbs4, Lrrc71, Cfap97, Abcb5, Ccdc162, Pycr2, Grhl1, Vamp2, Celf1, Radil, Bbx, Zmym2, Cd302,
Ahrr, Acsbg3, Otub1, Large2, Rab11a, Hs3st6, Dnm3, Alpk2, Mtcl2, Gbp9, Otop2, Tmprss2, Gbp10, 1700028K03Rik, Aig1, Plekhg5, Ppp1r21, Bbs12, Gckr, Slc25a22, Tmem255a, Cryga, Ccdc137, Clic6, Metrn,
Aqp1, Gpa33, Spmip8, Coa6, Zfp46, Plxnd1, Scand1, Ints14, Lhx6, Or12e7, AF366264, Eya4, B3galt6, Mapkap1, Cyth1, Cntnap3, Pkn3, Gpr176, Spink14, Uvssa, Snrpe, Flywch2, Gabra5, Furin, Rpl26,
Chaf1b, Spock1, Rpap1, Ptges3, Ube2e3, Rangap1, Focad, Mrm2, Psmb6, Arrb2, Tmem238l, Raly, Chst14, Atp1b1, Flt1, Defb39, Defb30, Erp27, Itsn2, Bcap29, Ercc3, Vps54, Lrrc39, Ct55, Pcyox1,
Tnr, Camta2, Ttc23, Ripply3, Ugt1a6a, Nrl, Apex2, Wdr64, Zfp707, Cdk17, Rps27l, Supt4a, Kmt2d, Prelid1, Haus6, Psg29, Pot1a, Slc60a1, Ddt, Klf14, Ntf5, Gsta5, Atp1b4, Ppp1r42, Nckap1l,
Rorb, Fhod3, Igf1, Fimp1, Taf4b, Pbx3, Mettl2, Abi3, Gm2974, Slc10a1, Mtrr, Tma7, Gm11099, Efna2, Slc33a2, Mex3a, Trim62, Atp2b2, Fev, Scube1, Stx1a, Larp4b, Vsx1, Iqcm, Lrrc75a,
Caly, 1700020A23Rik, Cisd1, Nr1d1, Il23r, Surf4, Or52w1, Syt2, Adamts19, Cdkl2, Des, Phf1, Elp2, Hsdl1, Smim17, Erln, Eda2r, AY074887, Lpar6, Gdap1l1, Pxmp4, Gm9961, Ppp1r1c, Habp4, Rpl32,
Isl2, Igkv8-19, Mtss1, Ldhal6b, Cideb, Klrb1a, Pcm1, Nedd9, Phc2, Nemp2, Iqsec2, Spaca5, Mdm4, Prpsap2, Slc35a3, Marveld1, Pcdha11, Ms4a10, Wnt2, Zfp780b, Tnn, Eml2, Or14c43, Eno3, Six2,
Ms4a6b, Glod4, Or6k6, H2-T10, H2-Eb2, Zfp280c, Zfp467, Trp53tg5, Egr2, Sack1g, Nubp1, Il15ra, Cpeb4, Axl, Sulf1, Rhox7a, Slc12a7, Snrpc, Tmem145, Tmem185b, Dot1l, Ccdc91, Btg3, Aadat, Irx6,
Pheta2, Rab20, Ccl17, Mrrf, Ap3b1, Gm5784, Ermardl1, Katnal1, Igh-VJ558, B3glct, Tfap2c, Rsrc1, Mrps10, Slc15a5, Il21, Eftud2, Lhfpl5, Ankrd34b, Pitpna, Slc5a2, Vegfb, Bpifb1, Cers3, Tomm40, Mrpl55,
Cbfb, Wfdc8, Cbln2, Mup4, Prol1, Insig1, Tasor, Clec2l, Zdhhc14, Pdgfc, Gna13, Ctcfl, Dsel, Ryk, 3100002H09Rik, Abca17, Adra2c, Nrbf2, Bivm, Cgnl1, Tns4, Gltd3, Adgre5, Ncf1, Ddah2,
Xylt2, Homer1, Mcrip1, Ubash3b, Ptgs1, B230307C23Rik, Wasf1, Dipk2a, Scrib, Fermt2, Rhbdl1, Ighj1, Gm17428, Nav1, Raet1d, Slc6a20b, Sack1d, Crb1, Tjp3, Kif5b, Mdh1b, Cep57, 9430015G10Rik, Adcy10, Pom121,
Prkcq, Tspyl5, Sh3bp5, Cldn6, Socs1, Hsd17b13, Catsper1, Tgtp2, Ddah1, Or14c40, Vps45, Klhl10, Zbtb20, Ndufaf1, Brf1, Cdc42ep3, Snx1, Bspry, Wwc2, Tm2d3, Dip2c, Nudt12, Vstm4, Selenon, Tas2r119,
Ptcd2, Trdmt1, Zfp647, Fanci, Tsen34, Gm49342, AU015836, Pou2f2, Padi6, Scin, Dmac2, Csde1, Guca2a, Sprn, Clec2i, Zfp958, Lhfpl3, Rpl39l, Coq5, Mtmr7, Slc20a2, Sptbn4, Map2k3, Iglj2, Zfp184,
Lyg2, Pus7l, Relt, Or2at1, Creb5, Irgm2, Ace, Rgs18, Pou6f2, Btbd10, Cpt1a, Six3, Islr2, Aoc2, Cacna1f, Pdlim4, Sult1a1, Birc5, Tmem74, Ifna14, Gm11733, AY761185, Dusp2, Or4a77, Atp2a3,
Kif2c, Paox, Atp5pd, Zswim4, Kcna10, Or2a12, Tmem270, Akp3, Hba-x, Dnaaf5, Hhip, Cyp2c37, Prrg4, Tiprl, Syne3, Or5m9, Ube2g1, Ren1, F9, Igfbpl1, Aplp1, Fcrl2, Slc7a10, Traj37, Calm2,
Tk1, 4930507D05Rik, Kazn, Tceal9, Adam32, Odr4, Mrtfa, Or7c19, Eif1, Gnpda2, Rnmt, Fam89b, Ankfy1, Or10a3n, Arhgef10l, Arf2, Abca8a, Wmp, Atp8b3, Zfp748, Pgd, Ccdc166, Sft2d2, Fez1, Sbspon,
Nlk, Or1j15, Ifrd1, Ank3, Bco1, Tas2r107, Stimate, Cd79a, Dusp14, Casp4, Naaa, Tfcp2l1, Tarbp1, S100a9, Ace2, Or5m12, Spcs1, Rnaset2b, Tshz3, Awat1, Qtman, Scly, Gm5082, Tigit, Ube2s,
Tmed9, Dytn, Reep4, Zbtb21, Eif3d, Cyp2s1, Vit, Slc38a11, Cpm, Relch, Plcb3, Vps13d, Gpr137b, Btf3, Nme5, Sox9, Dcps, Aatk, Daam1, Gstp3, Hnrnpu, Adamts14, Cilk1, Zmynd15, Slc16a5,
Tle4, Usp30, St3gal1, Morn2, Ighg3, Or8b12c, Tob1, Brme1, Plk1, Gm28042, Sftpd, Cdc42ep5, Ip6k3, Esx1, Prss12, Tmigd3, Os9, Or5ac19, Celf3, Wdr75, Cnfn, Ms4a6c, Cisd2, Ptgds, Bank1,
Actl6a, Arl4d, Mdfic2, Cercam, Epha7, Pdgfra, Ceacam1, Ccn3, Marchf1, Hecw1, Slc16a3, Zfp616, Spocd1, Cdc45, Mgat4e, Hmcn1, Slc51a, Taldo1, Map1a, Osgep, Banf1, Dlgap4, Tmco6, Mlx, Rbp2,
Kdm6a, Msl3, Gpsm3, Sh2b1, Tti1, Shisa5, Calm5, Cpne3, N4bp2, Zscan12, Pkig, Hspb1, Cox8a, Map3k12, Mia2, Gm17617, Ppp1r12c, Snx13, Gdnf, Dedd2, Ctla2a, Zfp143, Gins1, Inpp4b, Or9i14,
Smim14, Myh2, Mterf3, Anapc15, Chil3, Zswim3, Lgi4, Bag3, Dsg2, Ighv2-2, Schip1, Pole4, Sh2d4b, Map3k4, Bysl, Adgrf3, Fabp5, Gpalpp1, Emx2, Cavin3, Gm10306, Nhsl1, Atp11a, Dctn5, Golga2,
Epha5, Pcdhgc3, Drg2, Nup37, Pds5a, Gm10750, Gdap2, Sox12, Tra2a, Stox1, Nsun5, Spaca9, Tpra1, Asic5, Gm17387, Zup1, Adcy7, Tmem242, Kng2, Crtap, Npdc1, Tex54, Kcnk10, Or52b2, Kif13a,
Ccdc198, Wnk4, Gm44501, Zfp653, Saraf, Ly6g6c, Aim2, Tulp3, Cyp2w1, Gpr150, Acvr2a, Txn1, Pam, Lrat, Gper1, Or7g33, Txlna, Zfp385a, Kiaa0100, Rps16, Chchd2, Numa1, Or5t5, Rpl37a, Zfp770,
Trav16, Zfp974, Rab5if, Degs1, Fip1l1, Smim8, Stbd1, Trappc11, AW146154, Wars1, Pianp, S100a16, Igfals, Cwc22, E130114P18Rik, Dnajc15, Nsd1, Milr1, Carmil2, Sdc3, Defb36, Matr3, Ccdc141, Plcd3, Becn1,
Wdr90, Egln2, Nsdhl, Igkv11-125, Or51f23, Mgat5b, Tshz2, Tal2, I0C0044D17Rik, Trp53inp2, Prss51, Actg1, Srrm3, Col4a5, Adamts8, Pstk, L2hgdh, Slc71a2, Fam53b, Or52h1, Spred3, Or1j1, Gcsh, Nlgn3, Sbk2,
Tmem245, Senp3, Dnajc8, Hbb-bh2, 5730596B20Rik, Dok6, Shisa8, Col24a1, Zfp995, Rusc1, Adcy6, Zcwpw1, F13b, Zfp68, Or51ac3, Pgf, Aph1c, A930004D18Rik, Gm29427, Pttg1, Tmem170b, Atrn, Plppr3, Nrsn1, Tpm2,
Ifna16, Rps29, Rpusd2, Slc22a1, Akap11, Kcnq1, Clip1, Ubxn10, Nlrp4c, Pnpla7, Npr2, Wasf2, Traj41, Ticam2, Mbd6, Tbl1x, Fgf17, Ptgis, Slc2a3, Bloc1s1, Foxi3, Neil2, Dync1li2, Ces1f, Ddx51,
Spink6, Atg16l1, Adprm, Ctsz, Sdhc, Mmp2, Ube2l3, Dynlt5, Amz1, Git1, Cmklr2, Gpr158, Nmral1, Epop, Lrtm3, Trgj3, Pram1, Tmem62, Pola1, Krit1, Kcnk5, Gm20537, Etv2, Ankrd27, Neurl2,
Tcea3, Caml, Ptpn1, Eef1akmt4, E2f8, Or2y16, Fmo4, Cd28, Sytl3, Zfand6, Tmt1a, Eml5, Nop2, Klc1, Raver1, Ogt, Acnat2, Cfap58, Rtcb, Spint3, Smurf2, Plxnc1, Ybx1, Cyp2a22, Spg11,
2510039O18Rik, Kctd12, H2-M10.2, Mplkip, Dvl1, Mypop, E130208F15Rik, Gm14418, Echdc3, Cyp27b1, Mpzl3, Zc3hav1, Rabl2, Slc30a1, Gpr75, Thoc2, Lrrtm2, Cd160, Tmem26, Serinc4, Phyhd1, Pcsk2, Spag7, Spata3, Mael,
Usp45, Tex264, Tspan13, Saa3, Ppp4r4, Fkbp10, Kmt2b, Steap4, Opa1, Max, Snx6, Fibcd1, Tmem89, Parva, Tmem160, Coro2b, Spmip11, Rnf115, Tmem185a, Mymk, Atp2a1, Inpp5k, Parp8, Abhd16a, Far1,
H2-DMb1, Aldh1a3, Gnai3, Vma12, Gadd45b, Fbxo10, Thsd4, Acap1, Atf6, Npy4r, Aqp8, Gm19684, Or4c101, E030030I06Rik, Mptx1, Atp6v1b2, Zfp511, Epn2, Jsrp1, Ints6l, Pgm1, Irf3, Dpy19l2, Rbks, Zfp62,
Gpc5, Ncapd2, Hjurp, Klb, Camk2n2, Or1l8, Cx3cl1, Zfp414, Or2y1f, Pde4dip, Eloc, Ugt1a9, Slc26a5, Impdh2, Cd44, Ccnd3, Prune1, Ffar4, Aox2, Zdhhc2, Defb20, Pbrm1, Cep78, Peg3, Vmn2r100,
Bud13, Asic3, Ebna1bp2, Gdpd2, Naa40, Gdpd5, Kcnk15, Cpsf1, Zfp622, Zfp334, Hmgcr, Lrrc47, Hfe, Ube2n, Ngf, Pyurf, Mamdc4, Kel, Ezhip, Zfp367, Ercc1, Clpp, E230025N22Rik, Tdp2, Tifab,
Sstr2, Gast, Ndufs3, Rbm14, Cdr2l, Eya3, Ccl28, Krt90, 4930470P17Rik, Abra, Wac, Defb42, Il4i1, Efcab3, Hoxc8, Or51q1c, Chchd5, Agtrap, Or1ad8, Col19a1, H2-T27, Adgrf4, Lgals9, Glrp1, Vps16,
Epyc, Tmem38b, Tusc3, Tnni1, Smu1, Sowahb, Gm17482, Gm10699, Fam227a, Or9k2, Rpl7a, C1galt1c1, Trp73, Med29, Ncbp1, Hemk2, Wwtr1, Rps10, Col6a3, Atr, Eomes, Taf9, Rgs14, Rsl1, Arsg,
Vmn2r115, Egfem1, Popdc1, Tmem116, Banp, Slc7a14, Pygm, Krtap16-3, 1700018B08Rik, Dhx30, Fbxw11, Or4k42, Oaz3, Fbxo28, Rrp15, Stx6, Gm12689, Ulbp3, Adam11, Cep63, Cib1, Crlf2, Pafah2, Bax, Nhlrc1,
Ifnar2, Usp54, S100a4, Card11, Nanos3, Ctsj, Hspa2, Dzank1, Tmem63c, Nab2, Snap29, Plekhh2, Zfr, Foxj3, P2ry10, Fabp6, Chi3l1, Msto1, Adamtsl5, Hdgfl3, Thnsl2, Plg, Klri1, Gtpbp6, Il6st,
Acaa2, Cnpy2, Ifitm6, Icmt, H2ac25, Mboat1, Prg2, H2ac22, Ctdspl2, Hadha, Mocs2, Dhtkd1, Zfp458, Zfp672, Ccdc74a, Shisa4, Tprg1, Lrrc75b, Kyat3, Kcnh5, Ddx17, Mideas, Cryzl1, C030005K15Rik, Hsph1,
Nfxl1, Wwp1, Kcng3, Chst12, Senp6, Klf5, Dnase1, Cdh13, Crmp1, Cd55b, Grtp1, Gria4, Sprr3, Gmnn, Tmem200c, Atg9b, Cul4a, A130051J06Rik, Ifitm3, Hspbap1, Mecp2, Morc2a, Exo5, Alox15, Klhl2,
Noto, H2bc21, Ost4, Ramp2, Tspan18, Rbx1, Rdh16f1, Tlk2, Fes, Fgg, Veph1, Foxr1, Lclat1, B4galnt4, Grwd1, Or51f5, Cds1, Usp50, Crhbp, Brpf3, Arl6ip6, Rnaset2a, Layn, Or5p70, Gcnt1,
Or8b9, Dnajc18, Tlcd3a, Hmgcs2, Fam120b, Ssbp1, Atoh8, Zfp981, Wasf3, Cenatac, Msgn1, Trav8-1, Prmt7, Pnp2, Dhrs4, Rnf44, Ranbp9, Helb, Bsn, Mrgprb1, Fdx1, Naip5, Ehmt2, Fahd1, Cryba1,
Wscd2, Or9s13, Unc5b, Prr30, Tpbpa, Ehf, Or13g1, Atp10b, Cd47, Ing2, Clec4n, Commd2, Pcdhb9, Cdc42, Mrpl24, Flna, Kcna5, H2-Q10, Cyp4f16, Nup133, Cars1, Dgke, Gm10309, Ibtk, Dnaaf3,
Rasal1, Fbxo36, St6gal2, Nppa, Snrpb2, Tmprss9, Cnnm2, Nox4, Ccdc185, Tpp2, Zfp593os, Rrn3, Tom1, Pacsin1, Vmn2r76, Xaf1, Zfp26, Smim19, Aanat, Lrif1, Irs4, Ahi1, Pop4, Ptchd4, Sass6,
Ap1s3, Zfp286, Htr5b, Litafd, Rasgrp4, Sft2d1, Gzmn, Fsip2l, N4bp1, Ino80c, Grpel1, Zfhx3, Kif3b, Sh2d1b1, Peli1, Frg1, Mettl26, Hand2, Ctdsp1, Spata32, Poglut3, Smim23, Arf5, Stk38, Syt3,
Brd8dc, Slc4a8, Plcb1, Slc24a2, Tgfbrap1, Ly6k, Gm10300, Zng1, Mzf1, Npsr1, Tafa2, B430218F22Rik, Tph2, Zfp558, Neurod6, Tmc3, Plgrkt, Sirt6, Sh2d1a, Leng9, Sec23b, Aspscr1, Synm, Adrm1b, Aspa,
BB019430, Hmgn5, Rnase2b, Ehhadh, Sptssb, Dlg2, Cdc42ep1, Exosc9, Krt24, Lrrc69, Pcdhb5, Immt, Dram2, Wdcp, Wdr4, Immp1l, Pdss1, Afg1l, Mfap5, Ccn1, Nat9, Gata5, Gm4707, 4930596D02Rik, Sugct,
Zfp456, Cntfr, Pclaf, Tgfbr3, Slc2a7, Etfbkmt, Insl5, Zfp454, Or5ak4, Fbxl2, Nprl2, Ranbp2, Tnfaip1, Adgrl4, Rnasek, Dydc1, Rnf149, Cox6b2, Or5m8, Rnf227, Ush2a, Hpgds, Atp6ap2, Tsga10ip, Cimap1b,
Dcpp1, V1rd18, Gm26897, Vopp1, Shc4, Piga, Lrrc8d, Marchf4, Psap, Abitram, Sptb, Tex22, Smagp, Hid1, Ndufs2, Atp2b4, Afap1, Tspan8, Nat14, Zfp874a, Pmf1, Upk1a, Txn2, Polr2d, Fundc2,
Uchl5, Slc39a2, Herc1, Rrm2, Cnst, Ift54, Itprid2, Spaca6, Gjb4, Sec11a, Yju2b, Tmem205, B3gat1, Or8c11, Prkcd, Zbtb7a, Grin1, Pebp4, Czib, Egf, Brdt, Ankrd10, Sh3pxd2b, Hcst, Iigp1,
Golph3, Zic3, Irag2, Usp47, Ctc1, Lrguk, Copa, Wfdc18, Plk5, Bst2, P4ha1, Srrm1, S100a11, Mtarc1, Dab2, Myo16, Lrrc8c, Fadd, Map2k1, Mfng, Rpa3, Fastkd1, Ctdp1, Cox6a2, Fam110b,
Usp17la, Or5w20, Mab21l2, Krt32, Zfp1004, Emc7, Otp, Efcab5, Ak6, Tmem192, Dusp18, Gripap1, AI854703, Tdg, Hadhb, Cntn4, Pnma8b, Pou5f2, Clec4e, Il36rn, Eln, Pgs1, Egr1, Ca11, Papolb,
Pcyt1b, Arrdc1, Camkk1, Oplah, Hsd3b9, Dync1i1, Kctd12b, Thrap3, Mylk4, Pitpnc1, Tepsin, Itpripl1, Entrep3, Rtel1, Dnajc25, Crybb1, Dlx6, Prss50, Micos13, Fcnb, Lrp3, Srpx, Col4a6, Xndc1, Igkj3,
Thumpd3, Ikbkb, Or10al3, Adamdec1, Klk5, Ilf3, Or2t47, Prdm10, Zfp362, Synj2, Shbg, Pik3c2g, Zcchc2, Otud4, Tgs1, AU040320, Vwc2l, Clk4, Tlr4, Tnrc6a, Gm15446, Pkp3, Zfp383, Gm10718, Gpr141b,
Eif3k, Cbx4, Or10k2, Ap1m2, Ythdc2, Krtap4-8, Siglecg, Gm10604, Mrap2, Psma5, Klhdc4, Selenoh, Trim47, Thap7, Stpg2, C1galt1, Arrdc2, Cdc42ep4, R3hdml, Gnao1, Ccdc191, Prm1, Cep19, Cep295nl, Npy6r,
Tex14, Aard, Gata2, Ccdc8, Dis3l, Fpr1, Itgb5, Calr, Gopc, Dph6, Slc25a2, Gsap, Klf7, Tmem97, Ovol1, Nme7, Gsc2, Actg2, Dennd5a, Vmn1r34, Endog, Ung, Scgb2b2, Hkdc1, Igkv8-27,
Ighv1-15, Zfp961, Lrtm1, Vmn1r233, Tubg2, Trav15-1-dv6-1, Csrnp1, Ankrd39, Matcap1, Phf5a, Fbxl12, Or10aa1, Or6k4, Chd4, Abcg5, Mrgpra4, Six6, Zbtb3, Pnpla1, H2-M10.6, Senp1, Or9k7, Kif2a, Astn1, Blzf1,
Ilk, Ftl1, Coq8a, Flt3, Sumf1, Crat, Sav1, Plin1, Tmf1, Rngtt, Gabarap, Ubox5, Clstn3, Cldn17, Gmfb, Lypd2, A430033K04Rik, Lpo, Ccr4, Dcaf8, Pcsk4, Trav13-2, Lpp, Or4p8, Bin3,
Dyrk4, Tra2b, Derl2, Tmem50b, Enpp6, Sptan1, Stac2, Traf3ip3, Uba7, Zmynd19, Olfml3, Pcdhga12, Slamf6, Ppm1h, Ddx1, Arg2, Pla2g6, Carns1, Btbd7, Pitx3, Cdk5rap2, Pon1, Slc25a28, Rcor3, Pdzd8,
Tnfsf18, Or8b12, Efr3b, Asic2, Tinf2, Rex1bd, U2af2, Necab1, Ccl11, Cnih3, Clec4a2, Hspg2, Kif14, Tgfb1i1, Anxa2, Trgv6, Rflnb, Spsb1, Fgf18, Ei24, Zdhhc20, Zfp809, Rxylt1, H1f9, Atpaf1,
Loxl3, Mast3, Ppp2r3c, Trav14-1, Rasgef1a, Serpina1f, Gal3st3, Nol12, Plaat5, Suclg2, Tmem86a, Rab31, Gm13889, Syna, Enpp4, Pde2a, Vmn2r60, Uts2r, Lmx1a, Zfp831, Pold3, Iqcf3, Adcy8, Brd7, Pak2,
H2al1m, Tsr1, Cyp2b10, Rad51b, Capsl, Snu13, Or51h5, RP23-233O1.1, Blk, Sowaha, Serpina3n, Syt14, Mtg2, Mindy3, Rorc, Kctd15, Mdh2, Zswim9, Cenpi, Fabp1, Tex101, Dennd2c, Dhx16, Kbtbd2, Erich4,
Galp, Slc39a6, Mthfd1l, Tat, Gpr152, Ehd2, Spi1, Pacrgl, Gm21738, Ankrd66, Idh3a, Slain2, Fam193b, Wbp1, Vdac2, Junb, Tcf25, Krt86, Cort, Eif1a, Pla2g4d, B3gnt2, Prr22, Il4, Arv1,
Zfp27, Apc2, Ppp1r14c, Adamts12, Tmem168, Ganab, Nfib, Gm6899, Samd8, Fosl1, Ccdc190, Gucy2d, Ccdc174, Mstn, Crisp3, Nup50, Pex5l, Smarcd2, Ass1, Svop, Ms4a4b, Rfx5, Ager, Dhh, Igkv1-132,
Xntrpc, Slc30a6, Syt8, Pfdn2, Aplf, Dstn, Mettl8, Tox2, Slc61a1, Akr1e1, Col3a1, Smlr1, Hmgxb3, Hapln4, Krtap13-22, Sprr2i, Tgm2, Hoxc9, Zfp119b, Rnf144b, Actl9, Arl13a, L3mbtl4, Skint2, Sf3b1,
Hoxa9, Ankmy2, Hnrnpa2b1, Ascl1, Mia, Mast4, E2f2, Slc2a10, Gzmb, Unc93b1, Mlh3, Chaf1a, Trp53i11, Cldn3, Npas1, Or5w11, Tnfrsf10b, Scml4, Zfp40, Grk5, Smoc1, Sec13, Mink1, Avil, Hmga2,
Gm3625, Rsph3b, Or12k5, Rpusd3, Amn, Tmem81, Vmn2r73, Samtor, Pla2g4e, Skil, Zfp553, Dusp6, Gabrg3, Or2d2b, Nemf, 4933409G03Rik, Ptp4a1, Spata24, Pclo, Abhd4, Tmem210, Slc15a1, Ddx24, Pnliprp2, Rmdn3,
Pgp, Pf4, Esp1, Tia1, Fgd2, 4921524L21Rik, F3, Ccl8, Ddx23, Ldlrad4, Patl1, Mab21l4, Ifna12, Ubfd1, Marchf11, Zscan29, Pnma5, Cox4i2, Tusc2, Cntn5, Zfp579, Stra6l, Sox13, Hacl1, Memo1,
Scnn1a, Decr1, Nap1l5, Bri3, Itgad, Stard6, Mfsd6l, Nhp2, Jph2, Gnai1, Pigm, Ifitm7, Mtmr12, Slc38a8, Atpaf2, Slamf8, Ptprk, Gdi1, Chia1, 4933421I07Rik, Or10j5, Or4c115, Cnn3, Esp3, Klk1b9,
Vac14, Urod, Kcng4, Trhr, Efna5, Capza1, Aadacl4, Dnajb5, Rap2a, Dct, Apoc4, Lonrf2, Stau2, Or6c1, Tmc7, Zbtb18, Senp2, Atf1, Gpc1, Dpysl2, Nkx2-2, Cdk11b, Or4c108, 2610028H24Rik, Slc35b3,
Myh10, Flg, Rnf168, Epo, Anapc11, Igbp1, Phrf1, Rnh1, Cdk5r2, Mc5r, Slc11a2, Copb1, Zfp764, Otud3, Lage3, Prr18, Sytl4, Clint1, Bckdha, Chrdl1, Zfp655, Iqgap2, Hic2, Xpnpep2, Matk,
Ndufaf3, Psma4, Skint11, Ppa1, Igkv4-90, Ccdc180, Ift122, Zdhhc9, Chpf2, Tspan31, Son, H2ac11, Ndufs8, Gpatch2l, Ankrd13d, Ghsr, Mef2d, Tlr12, Fanca, Ap1m1, Mrps34, Gabre, Sh2d3c, Ighv1-77, Ptprn2,
Lrrc46, Azi2, Esd, Prkg1, Pde6a, Crlf1, Fstl3, Phxr4, Plec, Sp5, Adcy9, Fktn, Rnf113a1, Hnrnpc, Myl4, Or10d5j, Rttn, Cnppd1, Ikzf2, Tssk1b, Mrap, 7530416G11Rik, A930033H14Rik, Mrps31, Heatr6,
Traj26, Rasl12, Slfn14, Arnt, Prcd, Atp5pf, Ppp1r9b, Ktn1, Zpld1, Trim37, Cd40, Or5h22, Tusc1, Kcne3, Gm4894, Zfp518b, Mroh2a, Bicra, Or52n2c, Xkr4, Or9r7, Trp53inp1, Gpr171, Jakmip1, Agbl2,
Ccl20, Or52z1, BC048562, Slc7a2, Tmem114, Dnajc12, Ankrd12, Nudt6, Bcap31, Tmem275, Hcls1, Abca8b, Rmdn1, Zbtb37, Tbx20, Tekt3, Osbpl2, Ttc9, Fam217b, Kbtbd3, Cep350, Scp2, Rpgrip1, Caprin2, Slc7a7,
Unc5c, Or2t45, C1s2, Or10ag60, Rap1a, Igkv14-100, Rsl1d1, Or6z5, Usp11, Dnaja4, Igkv14-126, Oprl1, Ppp2ca, Psat1, Gm10190, Gnb3, 1810065E05Rik, Hirip3, Obp2b, Glb1, Elmo1, Epgn, Rraga, Lrig1, Mkrn1,
Ascc2, Nudt8, Or4a67, Elf1, Ly6g5b, Lrp6, Srp54a, Traf3, Rpa1, Prpf38b, Klhl7, Ctu2, Cfap157, Klk1b8, Hesx1, Gm1110, Pxt1, Aph1b, Mlip, Dnaaf1, Tmem167, Lama4, Nkrf, Mfap1a, Mettl18,
Crot, Wnt1, Syngap1, Fbxo44, Cenpo, Xab2, Sgo2b, Ldb2, Preb, Lig1, Rab1a, Angptl4, Bltp3a, Atp6v1c2, Plin5, Slc8a3, Myl9, Wdr31, Arhgap28, Slc39a14, Nudt16l2, Cables2, Or13e8, 1810024B03Rik, Trbv14,
Atg2b, Wfdc3, Ighv5-12, Rab25, Tsks, Mpp7, 1700018F24Rik, Eif4h, Hdc, Impa1, Polr2i, Fat1, Bpifb4, Mpg, Krtap3-2, Gm37389, Cd34, Spon1, Tlcd1, Ankfn1, Serpinb12, Nrap, Bub1, Dedd, Melk,
Spdye4b, Tktl2, Pate7, Tmem268, Cxcl14, Obscn, Rho, Habp2, Hspb2, Gm13547, Cnep1r1, Pid1, Rnf157, Krtap5-4, Nrip2, Trim43a, Thoc7, Elmod2, Yipf4, Tmem259, 4930503L19Rik, Aagab, Dhrs3, Grm7, Zfp358,
Ddi1, Mbp, Lrrn4, Tssk4, Ccna1, Whrn, Ccdc62, Rilpl2, Lingo4, Cttn, Tomm6, Unc5a, D430019H16Rik, Hsf3, Scgb2a2, Ehbp1, Fam3b, Klk1b26, Washc5, Cnn1, Bco2, Ighv1-13, Kctd4, Creld2, Osbp,
Ptdss2, Laptm4b, Cst5, Qpctl, Limk1, Twsg1, Oat, Ice2, Padi1, N4bp2l2, Heatr4, Rbbp8, Ankrd40, Arhgap20, F5, Nmnat3, Fzd2, Mrpl52, Gucy2e, Thoc2l, Tmem267, Ifne, Osbp2, Psg21, Rftn1,
Rchy1, Klf16, Krt77, Ipo9, Tmprss11c, Fgf7, Nek5, Nostrin, Rpusd1, Ccr8, Nms, Macrod1, Bcl2l10, Slc36a3, Zbtb32, Fez2, Setx, Ube2v2, Krabd3, Or13n4, Or6c206, Atosb, Nt5c2, Gtpbp10, Rbpj,
Gxylt2, 4930579F01Rik, Tmem123, Ccdc120, Dnd1, Tef, Bmp8b, Semg1, Pofut4, Lrrc74b, Cdc73, Klhl13, Mettl25, Bpifa1, Asxl2, Lsm12, Zbed3, Homer3, Ighv1-5, Ppp4r2, Isca2, Ehd1, Agrn, Brms1, Iah1,
Hnrnpf, Pdzd9, Smoc2, Man2a2, Colq, Eef1akmt2, Ighv9-2, Pls3, Chn1, Hoxd9, Gpatch8, Kir3dl2, Ighv16-1, Oga, Slc44a3, Bmf, Plekhj1, Kif3a, 9530068E07Rik, Rft1, Pira2, Zfp710, Foxp2, Zdhhc12, Or5p56,
Med25, Gabrg1, Has3, Sprr2d, Tnfrsf1a, Or11g7, Nhsl2, C1qtnf1, Eci1, Zfp960, Ptpn13, Slc46a3, Mindy4b-ps, Med9, Apoa2, Ighv8-8, Selenop, Cux2, Spag1, Or5w18, Tm2d2, Cd209e, Spdef, Znrf3, Slc17a5,
Naprt, Psd2, Apobr, Trhde, Hdac8, Phb2, Ciao3, Usp44, Frmd3, Rnpc3, Maob, Dennd4a, Lrit3, Cdc50c, Gm17067, Scarb2, H2ac4, Syf2, Zfp937, Or51l1, Corin, Tcstv2b, Upk2, Coq4, Rab5a,
Galns, Rassf6, Zfp696, Mtnap1, Dnal4, Tle2, Lpcat2b, Ccdc152, Cenpx, Btbd6, Baiap2, Eme1, Cacnb2, Paqr3, AK157302, Sdcbp2, Kcnj1, Myo9a, Zfp85, Sh2d5, Ppt1, Or13c7b, Or4a47, Cd209g, Tmem92,
Ccdc12, Gnaq, Alg11, Rnase13, Fam78a, Saysd1, Gmip, Ppan, Shroom1, Zfp746, Pou2af3, Slc35f3, Plet1, Prag1, Gm21958, Lrrc14b, Dnaaf6, Atp1b2, Stk24, Mettl17, Bcl2, Vmn1r5, Selp, Pudp, Ppp1r26,
Epas1, Mogat1, Nat8f5, Pon2, Entpd2, Srr, Rpp30, Fars2, Aldh18a1, Zfp87, Slc4a5, Nefh, Morf4l2, Il11, Itpa, Pgpep1l, Nme6, Gm28539, Magi1, Gm21411, Crisp4, Ddx50, Akap8l, Rpl14, Stfa3,
Atp7b, Prkag3, Foxk1, Or1e19, Naif1, Cdhr5, Arid4b, Eid2b, Or8k23, Pdk2, Slc35f5, Pcdhga3, Ttpal, Rgs22, Mmp27, Gpd1l, Ryr1, Pxdc1, Tead3, Ppp1r11, Apoc1, Colec12, Trim12c, Eeig1, Vstm2l,
Cd46, Muc5b, Zc2hc1c, Klrk1, Nsmce4a, Pus10, Them6, Crip3, Psmd3, Syne2, Slc25a20, Frmpd4, Defa24, Rassf3, Nkd2, Igsf11, Ndufb11b, Pebp1, Or2a56, Tln2, Sdr9c7, Spata45, Usp25, Samd4, Irak1bp1,
Rrs1, Nat10, Ctnna2, Lpcat2, Cpsf4, Akip1, Neto2, Bmp4, Foxj2, Rad17, Dusp1, Clnk, Tafa3, Upk3bl, Cln8, Glyr1, Nit1, Rps3, Yipf6, Ldb1, Zfp738, Kptn, Fth1, Spmip6, Rtn4rl2,
Cd36, Bin1, Krtap9-20, Kif16b, Naa60, Isoc1, Csrnp3, Rasd2, Lmo7, Pphln1, Entpd3, Pknox1, Tnfrsf1b, Col18a1, Rplp1, Rnf212, Defb5, Gpsm2, Dusp22, Tff2, 4930407I10Rik, Cop1, Macir, Or2t1, Ighv1-76,
Siglec1, Or4a74, Cog2, Xrn1, Dmgdh, Tnrc18, Cimap2, Dnajc4, Hsf5, Tedc2, Adamts16, Sbp, Ifngr1, Satb1, Edn1, 2010315B03Rik, Loricrin, Clic4, Fam120a, Msrb2, Szrd1, Ttll11, Tox, Eid2, Tmt1b,
St7l, Pnpla2, Hhat, Ttk, Aff1, Prss29, Prkcb, Tmsb15b1, Dus3l, Or5b95, Mapkapk2, Tmem39b, Rala, Phyhip, Aldh3a2, Dynlt1, Tinag, Or10a49, Or51i2, Foxf2, Masp1, Cd177, Rbmxl1, Hectd2, Gpr33,
Adgrl3, Hif1a, Zkscan14, Cdkl5, Pcdha1, Klhl36, Gpr108, Amd1, Albfm1, Samd9l, Sox11, Cyp4b1, Robo2, Tlr8, Cdhr3, Tsnax, Hhipl2, Lysmd4, Or52s1, Naa80, Bend7, Foxo6, Mmd2, Gtf3c5, Rit2,
Trmt10a, 1700013H16Rik, Tspear, Jrk, Nkx2-4, Wif1, Or5b122, Or11m3, Fpgt, Pxmp2, Nt5c3b, Smim15, Sigmar1, Irf4, Slc6a2, Slc2a5, Pate2, Dnajc30, Fcgr2b, Opcml, Rbm5, Traj6, Tnmd, Odad2, Gm10782,
Cstb, Senp7, Cd300c2, Tent4b, Adam21, Gpr165, Tmed5, Rprm, Kank1, Drc3, Fads1, Ddx52, Kif17, Cfd, Rnase6, Trub2, Tatdn2, Gm57858, Pet100, Stambp, Loxl1, Scpep1, Fosb, Cep70, Or5p79,
Rad21l, Riok1, Csrp2, Gigyf2, Nwd1, Flacc1, Or4c15, Retnla, Galk2, Fasn, Asphd2, Sdccag8, Il18rap, Hoxd4, Iglv1, Enkur, Fbxw8, Mark1, Prl6a1, Usp17le, Zfp628, Actr1b, 6030498E09Rik, Stum, Ndufa2,
Vmn2r84, Zc3h12d, Mrc2, Gpr137c, A530064D06Rik, Napepld, Tgm1, Brinp2, Ropn1l, Klra17, Gm14401, Ptgfrn, Homez, Tead2, Hpgd, Kcnj9, Patj, Zfp398, Trappc6b, Ubr4, Ms4a1, Mcm9, Nectin3, Ubl4b, Oas2,
Tsg101, Pear1, Cnp, Gaa, Shld2, Aak1, Neu1, Gm14190, Sec24d, Gm3411, Gm10642, Rps6kb2, Renbp, Cdc37l1, Sh2d1b2, Tex13b, Vmn2r75, Nmt2, Gbp2, Atp5mc2, Sctr, A930002H24Rik, Rfx1, G6pc1, Lipo3,
St3gal2, Aldh4a1, Usp8, Ccdc171, Or8g54, Zfp612, Sar1b, Mccc1, Coq8b, Elk4, Rtf1, Lrrc49, Cyp21a1, Htra1, Mpp4, Eddm3b, Hs3st5, Or4a80, Aldoart2, Dpysl5, Lrrc57, Mmp13, Slc22a4, Sybu, Slc29a3,
Ifitm2, Bhlhe23, Drd3, Dnajb14, Ppp2r2c, Cfap53, Dnal1, Col13a1, Tbc1d9b, Rev3l, Ighv2-7, Zfp329, Ppid, Rsl24d1, Igfbp4, Rspo3, Rnf111, Gm20708, Cspg4, Atxn7l3, Map3k7, Igkv1-88, Lgalsl, Adamts15, Erh,
Mri1, Frmd4a, Sec31b, Utp4, Zfp366, Cacna1d, Foxn3, Rab7, Pcdh7, Matn4, Or2o1, Gpr119, Zfp764l1, Spice1, Cnih2, Hnrnpa1, Cd68, Trdv2-2, Pcnx2, Riok2, Oosp1, Pole3, Vsir, Cpa1, Nup205,
Mro, Nenf, Lactb2, Ubr3, Tmem150a, C2, Cdh22, Dctd, Ano9, B4galnt1, Gba1, Or52h2, Or52z14, Clec4b1, Zfp945, Dnah11, Prkd2, Wdr7, Adat1, Cmya5, Tmem150b, Cyp2j6, Actc1, Sgce, Jhy,
2610318N02Rik, Cnksr2, Dvl2, Rpl9-ps1, Stk40, Fgf6, Katnb1, Fam161a, Bpifc, Gfap, Skint4, Ndufb2, Cavin2, Adh5, Cybb, Colec10, Dnali1, Asns, Anks4b, Prps1l1, Slc38a9, AU041133, Ap2s1, Tapbpl, Ripk3,
Stag1, Wnt2b, Brap, Col9a3, Txndc16, Mrpl27, Smok2b, Gpatch11, Wfdc15a, Trim12a, Wfikkn1, Or9g4b, Mfhas1, Fnbp1l, Cald1, Selenoo, Abcc9, Cemip, Slc66a1, Dcx, Rhoq, Speer4c1, Map4k3, Steap1, Sema3f,
Hmgn2, Tie1, Cyren, Tor4a, Greb1, Zmat4, Hars1, Ddx10, Zfp385b, Vmn1r25, Trpc1, Cfap61, Shd, Pex16, Cfap73, Septin7, Snrpg, Zfp1005, Dtx4, Alppl2, Zfp750, Cyp26c1, Rasl10b, Flrt3, Mmachc,
Yipf2, Pla2g4b, Iigp1c, Pdf, Or8h8, Ubb, Iglc1, Agr2, Cert1, Cplane1, Rpl36, Nek8, Nmt1, Drc2, Dhrs7, Ssbp2, Cpeb1, Sema3g, Tmeff1, Hspa4l, Relb, Srd5a3, Oosp3, Scn1a, 1700069L16Rik,
Ufl1, Pbp2, Or4a79, Il36a, Nxpe4, Triobp, Cep76, Clasrp, Prdm16, Rab33a, Gtf3c2, Wdr44, Cldn2, Trim2, Sec62, Morc2b, Agrp, Sema4g, Cdt1, Tcn2, Nxph4, Cdk20, Cnot2, Cfb, Xpo6,
Ppm1d
